Organism: Xenopus laevis
Source: Gene Ontology annotations
Aspect: molecular function
Evidence codes: IEA electronic annotation; ISS sequence or structural similarity

Genes annotated directly (2):
- asrgl1.L: enables, IEA; ISS
- aspg.L: enables, IEA

GO term: asparaginase activity
Catalysis of the reaction: L-asparagine + H2O = L-aspartate + NH4+.
Identifier: GO:0004067
Parent terms: is a amidase activity
